Gene set: regulation of gene expression (GO:0010468)
Species: Saccharomyces cerevisiae
Database: YeastEnrichr library GO Biological Process 2018
Set type: genes annotated to a Gene Ontology biological process

Genes (66):
- MLP2 (Mlp2p)
- BCK2 (Bck2p)
- MDM30 (SCF ubiquitin ligase complex subunit MDM30)
- HOS2 (histone deacetylase HOS2)
- SKY1 (serine/threonine protein kinase SKY1)
- SNT1 (Snt1p)
- NUP84 (Nup84p)
- RSC8 (Rsc8p)
- SPN1 (transcription factor SPN1)
- HSL7 (protein arginine N-methyltransferase)
- SPP1 (Spp1p)
- ABF2 (DNA-binding protein ABF2)
- NHP6A (high-mobility group nucleosome-binding protein)
- IME2 (protein kinase IME2)
- NHP6B (high-mobility group nucleosome-binding protein)
- MAP1 (methionine aminopeptidase MAP1)
- ARP4 (Arp4p)
- SET2 (histone methyltransferase SET2)
- SPT6 (chromatin-remodeling histone chaperone SPT6)
- FUS3 (mitogen-activated serine/threonine-protein kinase FUS3)
- HHO1 (histone H1)
- SEF1 (Sef1p)
- KSS1 (mitogen-activated serine/threonine-protein kinase KSS1)
- OTU1 (ubiquitin-specific protease OTU1)
- GIM5 (Gim5p)
- STE20 (mitogen-activated protein kinase kinase kinase kinase STE20)
- HYM1 (Hym1p)
- RSP5 (NEDD4 family E3 ubiquitin-protein ligase)
- SPT4 (transcription elongation factor SPT4)
- LEU3 (leucine-responsive transcriptional regulator LEU3)
- HAP3 (Hap3p)
- RSC3 (Rsc3p)
- RTT109 (H3 histone acetyltransferase RTT109)
- NUP53 (FG-nucleoporin NUP53)
- CLA4 (serine/threonine protein kinase CLA4)
- RSF2 (Rsf2p)
- MAL33 (transcription factor MAL33)
- NUP133 (Nup133p)
- SWP82 (Swp82p)
- HOG1 (mitogen-activated protein kinase HOG1)
- SMK1 (mitogen-activated protein kinase SMK1)
- YPR196W (putative maltose-responsive transcription factor)
- VHR2 (Vhr2p)
- CTR9 (Ctr9p)
- SET3 (histone-binding protein SET3)
- BUD14 (protein phosphatase regulator BUD14)
- RSC30 (Rsc30p)
- HMT1 (protein-arginine omega-N methyltransferase HMT1)
- SPT5 (transcription elongation factor SPT5)
- SKM1 (putative serine/threonine protein kinase SKM1)
- SWD1 (COMPASS subunit protein SWD1)
- STH1 (RSC chromatin remodeling complex ATPase subunit STH1)
- CHS5 (Chs5p)
- ASF1 (nucleosome assembly factor ASF1)
- WHI3 (mRNA-binding protein WHI3)
- CDC28 (cyclin-dependent serine/threonine-protein kinase CDC28)
- MHR1 (mitochondrial 54S ribosomal protein mL67 MHR1)
- ASM4 (FG-nucleoporin ASM4)
- SLT2 (mitogen-activated serine/threonine-protein kinase SLT2)
- MAL13 (transcription factor MAL13)
- TOS4 (Tos4p)
- ARG5
- SIF2 (Sif2p)
- NPL6 (Npl6p)
- SAP30 (Sap30p)
- DBF20 (serine/threonine-protein kinase DBF20)
